Organism: Homo sapiens
Source: miEAA, miRTarBase mature

microRNAs (1):
- hsa-miR-335-5p

microRNA set: PLA2G2E
